Organism: Homo sapiens
Source: miEAA, GO Annotations indirect mature

microRNAs (736):
hsa-let-7a-2-3p, hsa-let-7a-3p, hsa-let-7a-5p, hsa-let-7b-3p, hsa-let-7b-5p, hsa-let-7c-3p, hsa-let-7c-5p, hsa-let-7d-5p, hsa-let-7e-5p, hsa-let-7f-1-3p, hsa-let-7f-5p, hsa-let-7g-3p, hsa-let-7i-5p, hsa-miR-1-3p, hsa-miR-100-5p, hsa-miR-101-3p, hsa-miR-106a-3p, hsa-miR-106a-5p, hsa-miR-106b-5p, hsa-miR-107, hsa-miR-10a-5p, hsa-miR-10b-5p, hsa-miR-1178-3p, hsa-miR-1181, hsa-miR-1200,
hsa-miR-1207-3p, hsa-miR-122-5p, hsa-miR-1224-3p, hsa-miR-1225-3p, hsa-miR-1229-5p, hsa-miR-1233-3p, hsa-miR-1234-3p, hsa-miR-1236-3p, hsa-miR-1238-3p, hsa-miR-124-3p, hsa-miR-124-5p, hsa-miR-1245a, hsa-miR-1251-3p, hsa-miR-125a-3p, hsa-miR-125a-5p, hsa-miR-125b-5p, hsa-miR-1260b, hsa-miR-1266-3p, hsa-miR-1267, hsa-miR-1271-5p, hsa-miR-1273h-5p, hsa-miR-1276, hsa-miR-1277-5p, hsa-miR-128-1-5p, hsa-miR-128-2-5p,
hsa-miR-128-3p, hsa-miR-1283, hsa-miR-1285-3p, hsa-miR-1288-5p, hsa-miR-1304-3p, hsa-miR-1304-5p, hsa-miR-1305, hsa-miR-130a-3p, hsa-miR-130a-5p, hsa-miR-130b-3p, hsa-miR-130b-5p, hsa-miR-1324, hsa-miR-1343-3p, hsa-miR-135a-5p, hsa-miR-136-5p, hsa-miR-138-2-3p, hsa-miR-138-5p, hsa-miR-141-3p, hsa-miR-142-3p, hsa-miR-143-3p, hsa-miR-144-3p, hsa-miR-145-5p, hsa-miR-1468-3p, hsa-miR-146a-3p, hsa-miR-146a-5p,
hsa-miR-146b-5p, hsa-miR-148a-3p, hsa-miR-148b-3p, hsa-miR-148b-5p, hsa-miR-149-3p, hsa-miR-149-5p, hsa-miR-150-5p, hsa-miR-152-3p, hsa-miR-154-3p, hsa-miR-154-5p, hsa-miR-155-3p, hsa-miR-155-5p, hsa-miR-15a-5p, hsa-miR-15b-5p, hsa-miR-16-1-3p, hsa-miR-16-5p, hsa-miR-17-3p, hsa-miR-17-5p, hsa-miR-181a-5p, hsa-miR-181b-2-3p, hsa-miR-181d-5p, hsa-miR-182-5p, hsa-miR-1827, hsa-miR-183-3p, hsa-miR-183-5p,
hsa-miR-186-3p, hsa-miR-186-5p, hsa-miR-187-3p, hsa-miR-187-5p, hsa-miR-190a-3p, hsa-miR-191-5p, hsa-miR-1910-3p, hsa-miR-1915-3p, hsa-miR-192-5p, hsa-miR-193b-3p, hsa-miR-193b-5p, hsa-miR-194-5p, hsa-miR-195-5p, hsa-miR-196a-5p, hsa-miR-197-5p, hsa-miR-19a-3p, hsa-miR-19b-1-5p, hsa-miR-19b-3p, hsa-miR-200a-3p, hsa-miR-200b-3p, hsa-miR-200c-3p, hsa-miR-202-5p, hsa-miR-203a-3p, hsa-miR-204-3p, hsa-miR-204-5p,
hsa-miR-205-3p, hsa-miR-20a-5p, hsa-miR-20b-5p, hsa-miR-21-3p, hsa-miR-21-5p, hsa-miR-2115-5p, hsa-miR-212-5p, hsa-miR-214-5p, hsa-miR-215-5p, hsa-miR-216a-5p, hsa-miR-216b-5p, hsa-miR-218-1-3p, hsa-miR-218-5p, hsa-miR-219a-1-3p, hsa-miR-22-3p, hsa-miR-221-3p, hsa-miR-221-5p, hsa-miR-222-3p, hsa-miR-223-3p, hsa-miR-223-5p, hsa-miR-224-3p, hsa-miR-2276-5p, hsa-miR-2355-5p, hsa-miR-2392, hsa-miR-23a-3p,
hsa-miR-23b-3p, hsa-miR-23c, hsa-miR-24-3p, hsa-miR-2467-3p, hsa-miR-2467-5p, hsa-miR-25-3p, hsa-miR-25-5p, hsa-miR-2681-5p, hsa-miR-2682-5p, hsa-miR-26a-5p, hsa-miR-26b-5p, hsa-miR-27a-3p, hsa-miR-296-5p, hsa-miR-297, hsa-miR-298, hsa-miR-29a-3p, hsa-miR-29b-1-5p, hsa-miR-29b-3p, hsa-miR-29c-3p, hsa-miR-300, hsa-miR-301a-3p, hsa-miR-301a-5p, hsa-miR-301b-3p, hsa-miR-301b-5p, hsa-miR-302a-3p,
hsa-miR-302b-3p, hsa-miR-302b-5p, hsa-miR-302c-3p, hsa-miR-302d-3p, hsa-miR-302d-5p, hsa-miR-302e, hsa-miR-3065-5p, hsa-miR-3074-5p, hsa-miR-30a-5p, hsa-miR-30b-3p, hsa-miR-30c-1-3p, hsa-miR-30c-2-3p, hsa-miR-31-5p, hsa-miR-3115, hsa-miR-3116, hsa-miR-3120-3p, hsa-miR-3130-3p, hsa-miR-3132, hsa-miR-3135b, hsa-miR-3148, hsa-miR-3150b-3p, hsa-miR-3152-5p, hsa-miR-3156-5p, hsa-miR-3160-3p, hsa-miR-3165,
hsa-miR-3167, hsa-miR-3168, hsa-miR-3185, hsa-miR-3187-3p, hsa-miR-3187-5p, hsa-miR-3188, hsa-miR-3190-5p, hsa-miR-3191-5p, hsa-miR-3192-3p, hsa-miR-3199, hsa-miR-32-5p, hsa-miR-3202, hsa-miR-320a-3p, hsa-miR-320b, hsa-miR-320c, hsa-miR-323a-3p, hsa-miR-328-3p, hsa-miR-329-3p, hsa-miR-335-5p, hsa-miR-337-3p, hsa-miR-339-5p, hsa-miR-33a-3p, hsa-miR-340-5p, hsa-miR-34a-5p, hsa-miR-34b-5p,
hsa-miR-3606-5p, hsa-miR-3611, hsa-miR-3612, hsa-miR-3613-3p, hsa-miR-3614-5p, hsa-miR-362-3p, hsa-miR-362-5p, hsa-miR-3620-3p, hsa-miR-363-3p, hsa-miR-363-5p, hsa-miR-3646, hsa-miR-3652, hsa-miR-3658, hsa-miR-365a-3p, hsa-miR-365a-5p, hsa-miR-365b-5p, hsa-miR-3662, hsa-miR-3663-5p, hsa-miR-3664-5p, hsa-miR-3666, hsa-miR-367-3p, hsa-miR-367-5p, hsa-miR-3672, hsa-miR-3681-5p, hsa-miR-3682-5p,
hsa-miR-3684, hsa-miR-3685, hsa-miR-3688-3p, hsa-miR-3689a-3p, hsa-miR-3689b-3p, hsa-miR-3689c, hsa-miR-3689d, hsa-miR-369-3p, hsa-miR-3714, hsa-miR-371a-5p, hsa-miR-371b-3p, hsa-miR-371b-5p, hsa-miR-372-3p, hsa-miR-372-5p, hsa-miR-373-3p, hsa-miR-373-5p, hsa-miR-374a-5p, hsa-miR-374b-5p, hsa-miR-375-3p, hsa-miR-376a-3p, hsa-miR-376b-3p, hsa-miR-377-3p, hsa-miR-377-5p, hsa-miR-378a-5p, hsa-miR-381-3p,
hsa-miR-383-3p, hsa-miR-384, hsa-miR-3908, hsa-miR-3921, hsa-miR-3922-5p, hsa-miR-3924, hsa-miR-3926, hsa-miR-3929, hsa-miR-3934-5p, hsa-miR-3941, hsa-miR-3975, hsa-miR-3977, hsa-miR-3978, hsa-miR-409-3p, hsa-miR-410-3p, hsa-miR-410-5p, hsa-miR-412-3p, hsa-miR-423-3p, hsa-miR-424-3p, hsa-miR-424-5p, hsa-miR-4257, hsa-miR-4258, hsa-miR-4270, hsa-miR-4279, hsa-miR-4284,
hsa-miR-429, hsa-miR-4295, hsa-miR-4297, hsa-miR-4307, hsa-miR-431-5p, hsa-miR-4311, hsa-miR-4312, hsa-miR-4324, hsa-miR-4421, hsa-miR-4423-5p, hsa-miR-4426, hsa-miR-4427, hsa-miR-4430, hsa-miR-4433a-3p, hsa-miR-4438, hsa-miR-4441, hsa-miR-4452, hsa-miR-4466, hsa-miR-4469, hsa-miR-4473, hsa-miR-4478, hsa-miR-448, hsa-miR-4484, hsa-miR-4487, hsa-miR-4493,
hsa-miR-4495, hsa-miR-449c-5p, hsa-miR-450b-5p, hsa-miR-4516, hsa-miR-451a, hsa-miR-452-5p, hsa-miR-4522, hsa-miR-4524b-3p, hsa-miR-4529-5p, hsa-miR-4530, hsa-miR-4533, hsa-miR-4537, hsa-miR-454-3p, hsa-miR-455-3p, hsa-miR-455-5p, hsa-miR-4635, hsa-miR-4641, hsa-miR-4646-5p, hsa-miR-4647, hsa-miR-4649-3p, hsa-miR-4653-5p, hsa-miR-4659a-3p, hsa-miR-4659b-3p, hsa-miR-466, hsa-miR-4662b,
hsa-miR-4666a-3p, hsa-miR-4668-5p, hsa-miR-4670-3p, hsa-miR-4671-3p, hsa-miR-4672, hsa-miR-4680-3p, hsa-miR-4682, hsa-miR-4684-5p, hsa-miR-4685-5p, hsa-miR-4688, hsa-miR-4693-3p, hsa-miR-4694-3p, hsa-miR-4695-5p, hsa-miR-4698, hsa-miR-4701-5p, hsa-miR-4704-3p, hsa-miR-4709-3p, hsa-miR-4710, hsa-miR-4712-3p, hsa-miR-4713-5p, hsa-miR-4720-3p, hsa-miR-4722-5p, hsa-miR-4724-5p, hsa-miR-4725-5p, hsa-miR-4728-5p,
hsa-miR-4731-5p, hsa-miR-4735-5p, hsa-miR-4738-3p, hsa-miR-4740-3p, hsa-miR-4742-3p, hsa-miR-4746-3p, hsa-miR-4747-5p, hsa-miR-4753-3p, hsa-miR-4753-5p, hsa-miR-4755-3p, hsa-miR-4757-5p, hsa-miR-4762-3p, hsa-miR-4763-5p, hsa-miR-4766-5p, hsa-miR-4768-3p, hsa-miR-4768-5p, hsa-miR-4772-3p, hsa-miR-4775, hsa-miR-4777-3p, hsa-miR-4778-3p, hsa-miR-4780, hsa-miR-4781-3p, hsa-miR-4784, hsa-miR-4786-5p, hsa-miR-4793-3p,
hsa-miR-4793-5p, hsa-miR-4795-5p, hsa-miR-4797-5p, hsa-miR-4804-3p, hsa-miR-483-3p, hsa-miR-484, hsa-miR-485-5p, hsa-miR-487a-3p, hsa-miR-487b-3p, hsa-miR-488-3p, hsa-miR-490-3p, hsa-miR-490-5p, hsa-miR-495-3p, hsa-miR-496, hsa-miR-497-5p, hsa-miR-5000-5p, hsa-miR-500a-3p, hsa-miR-500a-5p, hsa-miR-500b-3p, hsa-miR-500b-5p, hsa-miR-501-5p, hsa-miR-5011-5p, hsa-miR-504-3p, hsa-miR-505-3p, hsa-miR-506-5p,
hsa-miR-508-5p, hsa-miR-5089-5p, hsa-miR-5093, hsa-miR-510-3p, hsa-miR-511-3p, hsa-miR-512-3p, hsa-miR-513a-5p, hsa-miR-513c-5p, hsa-miR-514b-5p, hsa-miR-515-5p, hsa-miR-516a-3p, hsa-miR-516b-3p, hsa-miR-5186, hsa-miR-5187-3p, hsa-miR-5189-5p, hsa-miR-518a-5p, hsa-miR-5196-3p, hsa-miR-5196-5p, hsa-miR-5197-5p, hsa-miR-519a-3p, hsa-miR-519d-3p, hsa-miR-520a-3p, hsa-miR-520b-3p, hsa-miR-520c-3p, hsa-miR-520d-3p,
hsa-miR-520e-3p, hsa-miR-520f-3p, hsa-miR-520g-3p, hsa-miR-520h, hsa-miR-522-3p, hsa-miR-526b-3p, hsa-miR-526b-5p, hsa-miR-527, hsa-miR-532-3p, hsa-miR-544a, hsa-miR-544b, hsa-miR-545-5p, hsa-miR-548a-3p, hsa-miR-548a-5p, hsa-miR-548ab, hsa-miR-548ad-3p, hsa-miR-548ad-5p, hsa-miR-548ae-5p, hsa-miR-548aj-5p, hsa-miR-548ak, hsa-miR-548am-5p, hsa-miR-548ap-5p, hsa-miR-548aq-5p, hsa-miR-548ar-3p, hsa-miR-548ar-5p,
hsa-miR-548as-3p, hsa-miR-548as-5p, hsa-miR-548au-3p, hsa-miR-548au-5p, hsa-miR-548aw, hsa-miR-548ay-5p, hsa-miR-548az-3p, hsa-miR-548az-5p, hsa-miR-548b-5p, hsa-miR-548bb-5p, hsa-miR-548c-3p, hsa-miR-548c-5p, hsa-miR-548d-5p, hsa-miR-548e-3p, hsa-miR-548f-3p, hsa-miR-548f-5p, hsa-miR-548g-3p, hsa-miR-548g-5p, hsa-miR-548h-5p, hsa-miR-548i, hsa-miR-548j-5p, hsa-miR-548n, hsa-miR-548o-5p, hsa-miR-548s, hsa-miR-548t-5p,
hsa-miR-548w, hsa-miR-548x-5p, hsa-miR-548y, hsa-miR-551b-5p, hsa-miR-552-3p, hsa-miR-555, hsa-miR-558, hsa-miR-5581-3p, hsa-miR-5581-5p, hsa-miR-5582-3p, hsa-miR-5584-3p, hsa-miR-5584-5p, hsa-miR-5586-3p, hsa-miR-5589-5p, hsa-miR-559, hsa-miR-561-3p, hsa-miR-561-5p, hsa-miR-567, hsa-miR-568, hsa-miR-5681a, hsa-miR-5682, hsa-miR-5688, hsa-miR-5690, hsa-miR-5692a, hsa-miR-5692b,
hsa-miR-5692c, hsa-miR-5693, hsa-miR-5696, hsa-miR-5699-3p, hsa-miR-574-5p, hsa-miR-578, hsa-miR-579-3p, hsa-miR-583, hsa-miR-586, hsa-miR-590-3p, hsa-miR-593-3p, hsa-miR-595, hsa-miR-603, hsa-miR-605-3p, hsa-miR-6073, hsa-miR-6077, hsa-miR-6079, hsa-miR-6083, hsa-miR-6086, hsa-miR-612, hsa-miR-6124, hsa-miR-6131, hsa-miR-616-5p, hsa-miR-618, hsa-miR-619-5p,
hsa-miR-623, hsa-miR-624-3p, hsa-miR-627-3p, hsa-miR-629-3p, hsa-miR-629-5p, hsa-miR-630, hsa-miR-640, hsa-miR-642a-5p, hsa-miR-646, hsa-miR-648, hsa-miR-649, hsa-miR-6499-3p, hsa-miR-650, hsa-miR-6501-5p, hsa-miR-6502-3p, hsa-miR-6504-3p, hsa-miR-6506-5p, hsa-miR-6507-5p, hsa-miR-6510-3p, hsa-miR-6511a-5p, hsa-miR-6512-3p, hsa-miR-6513-3p, hsa-miR-6514-3p, hsa-miR-6515-3p, hsa-miR-6516-3p,
hsa-miR-6516-5p, hsa-miR-656-3p, hsa-miR-658, hsa-miR-661, hsa-miR-664b-3p, hsa-miR-665, hsa-miR-668-3p, hsa-miR-670-3p, hsa-miR-6715b-3p, hsa-miR-6720-5p, hsa-miR-6721-5p, hsa-miR-6730-5p, hsa-miR-6732-3p, hsa-miR-6735-3p, hsa-miR-6736-3p, hsa-miR-6738-3p, hsa-miR-6740-5p, hsa-miR-6742-3p, hsa-miR-6744-3p, hsa-miR-6745, hsa-miR-6746-5p, hsa-miR-6747-3p, hsa-miR-6749-3p, hsa-miR-675-5p, hsa-miR-6754-3p,
hsa-miR-6754-5p, hsa-miR-676-5p, hsa-miR-6760-5p, hsa-miR-6762-3p, hsa-miR-6764-5p, hsa-miR-6765-5p, hsa-miR-6768-3p, hsa-miR-6771-5p, hsa-miR-6777-5p, hsa-miR-6778-3p, hsa-miR-6779-5p, hsa-miR-6780a-3p, hsa-miR-6780a-5p, hsa-miR-6780b-3p, hsa-miR-6781-5p, hsa-miR-6782-3p, hsa-miR-6783-3p, hsa-miR-6785-5p, hsa-miR-6787-3p, hsa-miR-6788-5p, hsa-miR-6789-3p, hsa-miR-6790-3p, hsa-miR-6791-3p, hsa-miR-6799-5p, hsa-miR-6807-5p,
hsa-miR-6808-5p, hsa-miR-6809-3p, hsa-miR-6809-5p, hsa-miR-6811-3p, hsa-miR-6813-3p, hsa-miR-6817-3p, hsa-miR-6818-3p, hsa-miR-6818-5p, hsa-miR-6821-3p, hsa-miR-6825-5p, hsa-miR-6829-3p, hsa-miR-6832-3p, hsa-miR-6833-3p, hsa-miR-6836-3p, hsa-miR-6837-3p, hsa-miR-6837-5p, hsa-miR-6838-5p, hsa-miR-6843-3p, hsa-miR-6845-3p, hsa-miR-6847-3p, hsa-miR-6848-3p, hsa-miR-6849-3p, hsa-miR-6849-5p, hsa-miR-6851-5p, hsa-miR-6852-5p,
hsa-miR-6860, hsa-miR-6861-5p, hsa-miR-6864-3p, hsa-miR-6867-3p, hsa-miR-6867-5p, hsa-miR-6871-3p, hsa-miR-6871-5p, hsa-miR-6872-3p, hsa-miR-6873-3p, hsa-miR-6874-3p, hsa-miR-6875-3p, hsa-miR-6878-3p, hsa-miR-6878-5p, hsa-miR-6880-3p, hsa-miR-6881-3p, hsa-miR-6883-5p, hsa-miR-6884-5p, hsa-miR-6889-5p, hsa-miR-6890-3p, hsa-miR-6892-3p, hsa-miR-6893-5p, hsa-miR-6894-3p, hsa-miR-6894-5p, hsa-miR-6895-3p, hsa-miR-7-1-3p,
hsa-miR-7-2-3p, hsa-miR-7-5p, hsa-miR-7106-5p, hsa-miR-7108-3p, hsa-miR-7110-3p, hsa-miR-7111-3p, hsa-miR-7113-5p, hsa-miR-7150, hsa-miR-7151-3p, hsa-miR-7152-5p, hsa-miR-7153-3p, hsa-miR-7154-3p, hsa-miR-7158-5p, hsa-miR-7159-5p, hsa-miR-7160-5p, hsa-miR-7162-3p, hsa-miR-7162-5p, hsa-miR-744-3p, hsa-miR-759, hsa-miR-764, hsa-miR-765, hsa-miR-766-3p, hsa-miR-766-5p, hsa-miR-767-5p, hsa-miR-769-5p,
hsa-miR-7847-3p, hsa-miR-7851-3p, hsa-miR-7854-3p, hsa-miR-7855-5p, hsa-miR-7856-5p, hsa-miR-7977, hsa-miR-8052, hsa-miR-8055, hsa-miR-8064, hsa-miR-8073, hsa-miR-8079, hsa-miR-8485, hsa-miR-873-3p, hsa-miR-874-3p, hsa-miR-875-5p, hsa-miR-876-5p, hsa-miR-877-3p, hsa-miR-887-5p, hsa-miR-890, hsa-miR-891b, hsa-miR-892c-5p, hsa-miR-9-3p, hsa-miR-9-5p, hsa-miR-922, hsa-miR-92a-3p,
hsa-miR-92b-3p, hsa-miR-93-5p, hsa-miR-939-3p, hsa-miR-940, hsa-miR-942-3p, hsa-miR-942-5p, hsa-miR-944, hsa-miR-95-5p, hsa-miR-96-5p, hsa-miR-98-3p, hsa-miR-98-5p

microRNA set: positive regulation of interleukin-1 beta production (GO:0032731)
